# 2nd branchial pouch

Organism: Mus musculus
Source: Alliance of Genome Resources curated wild-type expression
Aspect: anatomical structure

Genes expressed here (33):
- Rhob (ras homolog family member B): (TS17, RNA in situ) PMID:10906464
- Pax1 (paired box 1): (TS17, RNA in situ) PMID:15581866; (TS17, RNA in situ) PMID:14648851; 8 more
- Shh (sonic hedgehog signaling molecule): (TS17, RNA in situ) PMID:15680353; (TS19, RNA in situ) PMID:15680353
- Bmp4 (bone morphogenetic protein 4): (TS17, RNA in situ) PMID:15680353
- Sox2 (SRY (sex determining region Y)-box 2): (TS15, RNA in situ) PMID:22087235
- Nog (noggin): (TS15, knock-in reporter) PMID:16517216
- Vgll2 (vestigial like family member 2): (TS15, RNA in situ) PMID:20230268; (TS15, RNA in situ) PMID:14516696
- Cyp26a1 (cytochrome P450, family 26, subfamily a, polypeptide 1): (TS17, RNA in situ) PMID:10354487
- Eya1 (EYA transcriptional coactivator and phosphatase 1): (TS17, RNA in situ) PMID:19235731
- Fgf3 (fibroblast growth factor 3): (TS15, RNA in situ) PMID:11532923
- Sox3 (SRY (sex determining region Y)-box 3): (TS17, RNA in situ) PMID:16167084
- Etv5 (ets variant 5): (TS15, RNA in situ) PMID:11578874
- Esrp1 (epithelial splicing regulatory protein 1): (TS17, RNA in situ) PMID:23233200
- Plet1 (placenta expressed transcript 1): (TS15, RNA in situ) PMID:18195351
- Sema3d (sema domain, immunoglobulin domain (Ig), short basic domain, secreted, (semaphorin) 3D): (TS15, knock-in reporter) PMID:30979723
- Casr (calcium-sensing receptor): (TS17, RNA in situ) PMID:17382312
- Fgf4 (fibroblast growth factor 4): (TS14, RNA in situ) PMID:1618140
- Gad1 (glutamate decarboxylase 1): (TS15, RNA in situ) PMID:11178105
- Prrx2 (paired related homeobox 2): (TS15, knock-in reporter) PMID:9729491
- Ephb4 (Eph receptor B4): (TS15, RNA in situ) PMID:11403717
- Foxi3 (forkhead box I3): (TS15, RNA in situ) PMID:15376323; (TS13, RNA in situ) PMID:15376323; 1 more
- Ptprm (protein tyrosine phosphatase receptor type M): (TS15, knock-in reporter) PMID:12895029
- Rhox4b (reproductive homeobox 4B): (TS17, RNA in situ) PMID:14648851; (TS16, RNA in situ) PMID:14648851
- Daam1 (dishevelled associated activator of morphogenesis 1): (TS15, RNA in situ) PMID:15533824; (TS17, RNA in situ) PMID:15533824
- Gcm2 (glial cells missing homolog 2): (TS15, RNA in situ) PMID:11335122
- Isl1 (ISL1 transcription factor, LIM/homeodomain): (TS15, RNA in situ) PMID:22087235; (TS17, RNA in situ) PMID:22087235
- Hoxb1 (homeobox B1): (TS13, RNA in situ) PMID:1983472
- Ptch1 (patched 1): (TS15, RNA in situ) PMID:15680353; (TS19, RNA in situ) PMID:15680353
- Edn1 (endothelin 1): (TS15, RNA in situ) PMID:9449664
- Pax9 (paired box 9): (TS17, RNA in situ) PMID:7649395; (TS19, RNA in situ) PMID:7649395; 3 more
- Sp5 (trans-acting transcription factor 5): (TS17, RNA in situ) PMID:11231070
- Epha2 (Eph receptor A2): (TS13, RNA in situ) PMID:7918100; (TS14, RNA in situ) PMID:7918100
- Osr2 (odd-skipped related 2): (TS19, RNA in situ) PMID:11520675

Further genes annotated to more specific terms (6):
Mki67 Fgf15 Fgf8 Cdkn1a Nbl1 Cd44

Identifier: EMAPA:16275
Parent terms: is a branchial pouch; part of 2nd branchial arch
Child terms with annotated genes: 2nd branchial pouch endoderm (15)
